Organism: Schizosaccharomyces pombe
Source: PomBase single-locus phenotype annotations

Genes whose perturbation gives this phenotype (2):
- apm1 (AP-1 complex subunit mu): apm1delta (deletion, microscopy) PMID:32320462
- sec8 (exocyst complex subunit Exo4): nmt81-sec8+ (wild_type, Knockdown, microscopy) PMID:32320462

Phenotype: normal intracellular sterol transport
A cellular process phenotype observed in the vegetative growth phase of the life cycle in which the directed movement of sterols within cells is normal (i.e. indistinguishable from wild type).
Identifier: FYPO:0007676
Parent terms: is a normal transport
